# KYSE-50

Organism: Homo sapiens
Source: Harmonizome dataset COSMIC Cell Line Gene CNV Profiles
Set type: cell line
Association: gene-cell line associations by copy number variation of gene across cell lines
Measurement: copy number variation by microarray

cell line derived from -666 (Catalogue of Somatic Mutations In Cancer)

High copy number (174):
RCE1, TOP6BL, C11orf86, SYT12, LRFN4, PC, RNF19A, POLR2K, SPAG1, SLEAR, ANKRD46, SNX31, FBXO43, YWHAZ, BAALC, RGS22, PABPC1, MIR4471, MIR3151, FZD6, COX6C, ATP6V1C1, CTHRC1, ZNF706, KLF10,
SLC25A32, UBR5, RRM2B, AZIN1, MIR5680, NCALD, DCAF13, NACA4P, VPS13B, ODF1, GRHL2, LRP12, DCSTAMP, DPYS, RIMS2, RSPO2, ENY2, SYBU, EMC2, TRHR, NUDCD1, EIF3E, PKHD1L1, EBAG9, TMEM74,
ANGPT1, ZFPM2, KCNV1, ABRA, OXR1, UTP23, MIR3610, RAD21-AS1, RAD21, EIF3H, AARD, LINC00536, MED30, SLC30A8, MAL2, TNFRSF11B, COLEC10, ENPP2, TAF2, SAMD12-AS1, ZDHHC11, DSCC1, CCN3, EXT1, SAMD12,
DERL1, SACK1A, ZHX2, SACK1A-AS1, C8orf76, DEPTOR, MIR4663, KLHL38, RNF139, HAS2, SNTB1, ATAD2, NTAQ1, TYW2, MTBP, HAS2-AS1, FBXO32, ZHX1, TMEM65, MTSS1, ANXA13, NDUFB9, TATDN1, COL14A1, MRPL13,
FAM91A1, FER1L6-AS1, SNORA31, ZNF572, FER1L6, SQLE, WASHC5, NSMCE2, TRIB1, LINC00861, LRATD2, SNORD78, PCAT1, RESF1, RNU6-78P, H3-5, AMN1, DENND5B-AS1, ETFBKMT, SNORD77, BICD1, TSPAN11, DDX11, DDX11-AS1, DENND5B,
OVOS2P, SINHCAF, TMTC1, FLJ13224, LINC00941, SNORA75, OVCH1, CAPRIN2, OVCH1-AS1, IPO8, FAR2, ERGIC2, CCAT1, CCDC91, MANSC4, MRPS35, KLHL42, REP15, ETNK1, PTHLH, PPFIBP1, C2CD5, SMCO2, TM7SF3, BMAL2,
FGFR1OP2, MED21, C12orf71, BHLHE41, INTS13, MIR2053, STK38L, MIR920, RASSF8, RASSF8-AS1, MIR4302, SSPN, ITPR2, CSMD3, LINC00477, TRPS1, SOX5, BCAT1, LINC02909, IRAG2, ETFRF1, DNAI7, KRAS, SNORD112

Low copy number (130):
PRKAR2A, SLC25A20, MSR1, MIR383, PPP1R2C, ATG7, VGLL4, ALDH3A2, FAM171B, ZC3H15, OR2J2, KCNIP4-IT1, ITGAV, EPHA3, DLC1, C8orf48, KCNIP4, SYAP1, FANCB, GK, NHS, ADGRG2, NDUFB11, RGN, HCCS,
PORCN, MIR4768, TXLNG, CTPS2, S100G, MOSPD2, EBP, GLRA2, TBC1D25, SCARNA9L, EIF1AX, MAP7D2, RPS6KA3, PQBP1, PLP2, SLC35A2, RBM3, CACNA1F, TIMM17B, PIM2, PHKA2, GATA1, ARHGAP6, MAGEB5, MAGEB6,
IL1RAPL1, ERAS, MAGIX, RBM10, PRICKLE3, TAB3, PCSK1N, CDK16, PPP1R3F, GPKOW, DCAF8L2, DCAF8L1, SCML2, WDR13, GAGE10, USP11, INE1, HDAC6, UBA1, FOXP3, WDR45, MIR23C, PHKA2-AS1, AMELX, LOC729609,
CCDC22, TASL, SYP, PRAF2, ARX, BCLAF3, TFE3, GRIPAP1, CCDC120, GLOD5, WAS, SH3KBP1, OTUD5, LINC01545, RS1, VENTXP1, PPEF1, SMPX, SUV39H1, MAGEB18, MAGEB10, MAGEB16, CFAP47, KCND1, LANCL3,
PRRG1, SLC9A7, NLGN4X, XK, CDKL5, TMEM47, KLHL34, RP2, POLA1, CNKSR2, VCX2, FTHL18P, MIR651, VCX, PNPLA4, FAM47C, MID1, KDM6A, MIR4767, PUDP, DEFB104B, DEFB4B, SPAG11B, DEFB106A, DEFB103A,
DMD, STS, IFNA8, IFNA1, IFNE
